# Polyradiculoneuropathy, Chronic Inflammatory Demyelinating

Organism: Homo sapiens
Source: DisGeNET, all sources
Class: Disease or Syndrome

Score 0.1 to 0.3 (1):
NFASC

Score below 0.1, mostly text-mined (81):
CNTN1, PMP22, CSF2, LAMC2, MPZ, CD86, CD59, IL6, CNTN2, TTR, AIF1, CD80, HLA-DRB1, IFNG, MBP, PTGS2, CLDN5, CNTNAP1, RNMT, RBM45, ALB, CASP1, CD1E, CD28, CD68,
CD69, ERCC8, CNTF, CSH1, CSH2, CST3, CTLA4, DSP, EDN1, FN1, GBE1, GDNF, GJB1, HLA-A, HLA-DQB1, HPRT1, HSPA9, IFNB1, IGHG3, IL2RA, IL10, CXCL10, ISG20, ITGA4, LIF,
MAG, MLLT3, MMP2, MMP3, MMP7, MMP9, MSN, MSR1, MT-CO2, NEFL, NGF, P2RY1, PRF1, PXMP2, RDX, CLEC11A, TAC1, TRBV20OR9-2, TNFRSF1A, EZR, CST7, CES2, SH2D2A, ADIPOQ, PDLIM5,
TNFSF13B, LYVE1, DBNL, GLDN, OCLN, MTCO2P12

UMLS: C0393819
